Organism: Mus musculus
Source: Alliance of Genome Resources curated wild-type expression
Aspect: anatomical structure

Genes expressed here (1):
- Kdr (kinase insert domain protein receptor): (TS15, RNA in situ) PMID:8223275

Structure: left vitelline vein embryonic part
Identifier: EMAPA:16698
Parent terms: part of vitelline vein embryonic part; part of left vitelline vein
